Pelvic Inflammatory Disease
Homo sapiens, Harmonizome dataset HuGE Navigator Gene-Phenotype Associations

Set type: phenotype
Association: gene-phenotype associations by automated GWAS curation
Measurement: genetic association by text-mining

Genes (11):
CCL2, CXCL12, HLA-DQA1, HLA-DQB1, MPO, MYD88, TIRAP, TLR1, TLR2, TLR4, TLR6
